# ZNF214 (zinc finger protein 214)

Organism: Homo sapiens
Source: ChEA3 tissue library, upper GI
Content: genes co-expressed with the factor in samples of this tissue

Co-expressed genes (300):
GAS1, MVB12A, RP11-757C15.4, KRT8P51, MSX2, NRIP3, ATAD2B, ENPP7P10, NOL8, RPUSD2, ACOX3, RP11-170N16.2, DIP2B, ZNF559-ZNF177, IL17B, OR2A9P, PA2G4P2, SLC2A9, RP11-161H23.8, ATF2, GDF6, ADAMTS16, PRSS35, ZNF618, CNGA3,
SOST, PTMAP8, SDAD1, IL17RD, HSPA1A, RP11-613F7.1, ANKDD1B, RP11-261C10.7, ABCG5, CREB3L2, PGGT1B, MYH4, TMEM213, RPL36AP10, FTH1P3, KIF25, RARS1P1, BBS2, GPC4, FBXO5, GPCPD1, WHAMMP2, CNTNAP3P1, RP3-337H4.6, RADIL,
ZNF449, COLGALT2, METTL15, RP11-95P9.1, EFNB3, RPL36AP43, SNX7, RP11-112N19.2, RP11-558O12.1, THUMPD3, SRGAP2D, PSTK, CSPG5, MDGA1, POLA2, AC105402.3, PGAM1P5, CALN1, FRMD8P1, IGDCC3, FOS, COL24A1, GATAD2B, FTH1P10, PPP1R8,
FAN1, CTD-2369P2.12, SNIP1, RPL31P57, RP11-263K19.8, RP3-419C19.2, RPL5P2, MTCO2P20, RPL32P34, RP11-524C21.1, AC015922.5, AL590762.7, DPPA3, EIF3KP2, CYCS, PMS2P3, RP11-685B14.3, RP11-456P18.2, GASK1A, CPHL1P, PLEKHA5, AQP6, EMC10, PLEKHA4, PHF21A,
TECPR1, AC013399.3, RP11-824M15.3, RP11-542C16.2, RP11-34P1.2, CTA-253N17.1, PRX, CTDSPL, RP4-778K6.1, DUSP6, TBX19, CYP27C1, CMB9-22P13.1, HNRNPA3P11, BRAF, DDX20, AP000866.1, HMGB1P35, ANKRD36B, AC090286.2, CD55, RP11-266L9.4, DYRK4, ANKRD36BP1, IER5,
VPS50, CBX4, ZFAND6, VSTM4, REXO4, AP4E1, RDH5, SLF2, NRDE2, FAM133CP, TP53I13, ROR1, FDX2, SSX2IP, IL27RA, METTL6, CLMN, PSMD10P2, CALU, PHF11, LRRTM3, SFMBT2, PTCD1, CCL8, CASP14,
FUT4, KLF2P1, SNAI1, COPS2, MMADHC, ARRDC3, RGPD4, YBEY, CHST3, ESD, CENPQ, MAK16, ADORA3, ZNF354A, RPL36, IGFL4, SS18L1, RPSAP18, GPAM, GPR12, RAB4B, RP11-567M21.3, ZFHX4, ZNF90P1, RP11-615I16.1,
TIMCC, SCFD1, DDX31, RP11-599B13.6, MAGOH, RPS2P52, NLRP1, HYPK, PEG3, AC090154.1, TSACC, SLC25A35, ERLIN1, KDM1B, AC010240.2, PIBF1, AGTPBP1, ADAMTS3, MOXD1, PIP4P2, RP11-377D9.1, H2BW2, APOM, CA5BP1, UMPS,
FRG1HP, ADGRL2, RP11-477G18.1, THRSP, UQCC6, RP11-8L18.2, INTS9, EXOG, WDR64, PBX1, C10orf71, CITED2, ARHGAP6, EID3, RP11-12A20.6, SUV39H2, PTGER1, XPNPEP1, COA5, TM6SF1, TAF7, ZNF708, MSANTD2, TGFB2, EEF1A1P4,
SLC9A7P1, SRPRB, RP4-706A16.3, TMEM50A, PHLDB3, IRS4, RTN4IP1, PMS2P9, ATP1B2, ZNF561, GFM2, ZKSCAN8, DPH1, FAM133B, LGALSL, AC006335.11, HNRNPA1P14, TSLIG1, DHRS11, LRP5L, IFT122, DNAJC11, CYP3A4, IMPG2, GAPT,
HOXC4, CDC14B, RP11-390M11.1, CNNM3, PCDHGC3, STIM2, PICK1, RP3-382I10.7, CDH11, ST7L, HSPE1, UFSP2, LSM3P5, RPL10P14, EFNA4, TPT1P9, RPL37, EPHA4, TAFA1, COL13A1, C1GALT1C1L, RNF6, ARID2, PTN, UPF3A,
DDX55, OR2A4, UBE2M, ITFG1, RP11-428G5.7, TRIM61, AC006116.20, VWA5B1, STPG4, KCNH8, RP11-57C13.5, TEDC2, DUSP19, GFPT1, RBM12, FGF1, SLC9A9, ZNF329, COPA, CIR1P1, SEC63, HSFY1, SLC25A18, RP11-466H18.1, AC073900.4
